# ING5

Organism: Homo sapiens
Source: miEAA, TransmiR Transcription factors precursor

microRNAs (115):
- hsa-mir-7111
- hsa-mir-6081
- hsa-mir-576
- hsa-mir-8055
- hsa-let-7g
- hsa-mir-550a-2
- hsa-mir-6895
- hsa-mir-624
- hsa-mir-1302-2
- hsa-mir-583
- hsa-mir-4660
- hsa-mir-3913-1
- hsa-mir-6877
- hsa-mir-24-1
- hsa-mir-3153
- hsa-mir-3605
- hsa-mir-7705
- hsa-mir-6850
- hsa-mir-6515
- hsa-mir-3648-2
- hsa-mir-6819
- hsa-mir-1302-10
- hsa-mir-6821
- hsa-mir-943
- hsa-mir-1292
- hsa-mir-151a
- hsa-mir-590
- hsa-mir-27b
- hsa-mir-4676
- hsa-mir-761
- hsa-mir-4657
- hsa-mir-5696
- hsa-mir-4485
- hsa-mir-3917
- hsa-mir-3146
- hsa-mir-8078
- hsa-mir-3939
- hsa-mir-548d-1
- hsa-mir-6835
- hsa-mir-6805
- hsa-mir-548s
- hsa-mir-4449
- hsa-mir-5690
- hsa-mir-3150a
- hsa-mir-15b
- hsa-mir-6894
- hsa-mir-6742
- hsa-mir-4470
- hsa-mir-1302-3
- hsa-mir-6840
- hsa-mir-3175
- hsa-mir-23b
- hsa-mir-6512
- hsa-mir-593
- hsa-mir-7-1
- hsa-mir-10393
- hsa-mir-6842
- hsa-mir-616
- hsa-mir-3652
- hsa-mir-10399
- hsa-mir-4782
- hsa-mir-2110
- hsa-mir-598
- hsa-mir-6775
- hsa-mir-4659a
- hsa-mir-3198-2
- hsa-mir-7706
- hsa-mir-4797
- hsa-mir-6764
- hsa-mir-6505
- hsa-mir-6859-1
- hsa-mir-1291
- hsa-mir-3128
- hsa-mir-3614
- hsa-mir-4644
- hsa-mir-3913-2
- hsa-mir-3651
- hsa-mir-16-2
- hsa-mir-4499
- hsa-mir-1289-1
- hsa-let-7i
- hsa-mir-4804
- hsa-mir-10396a
- hsa-mir-663a
- hsa-mir-636
- hsa-mir-3620
- hsa-mir-32
- hsa-mir-6859-3
- hsa-mir-3661
- hsa-mir-4771-2
- hsa-mir-1296
- hsa-mir-4633
- hsa-mir-3610
- hsa-mir-8063
- hsa-mir-1248
- hsa-mir-33a
- hsa-mir-555
- hsa-mir-1304
- hsa-mir-6514
- hsa-mir-1302-11
- hsa-mir-3908
- hsa-mir-6090
- hsa-mir-10397
- hsa-mir-2278
- hsa-mir-5581
- hsa-mir-613
- hsa-mir-5706
- hsa-mir-6844
- hsa-mir-4444-1
- hsa-mir-548ar
- hsa-mir-31
- hsa-mir-937
- hsa-mir-8075
- hsa-mir-4799
- hsa-mir-12136
